Disease: Mowat-Wilson syndrome
Species: Xenopus laevis
Database: Alliance of Genome Resources disease annotations
Description: A syndrome characterized by distinctive facial features, intellectual disability, delayed development, Hirschsprung disease and has material basis in de novo heterozygous mutation in the ZEB2 gene on chromosome 2q22.
Identifier: DOID:0060485
Synonyms: Hirschsprung disease mental retardation syndrome; microcephaly, mental retardation, and distinct facial featrues, with or without Hirschprung disease; microcephaly, mental retardation, and distinct facial features, with or without Hirschsprung disease; MOWS; ZEB2-RELATED CONDITION
Parent terms: is a autosomal dominant disease; is a Hirschsprung's disease; is a intellectual disability; is a microcephaly; is a syndrome; is a Facies
Evidence codes: IEA electronic annotation

Associated genes (2):
- zeb2.L (zinc finger E-box binding homeobox 2 L homeolog): implicated via orthology, IEA based on ZEB2 (Hsa)
- zeb2.S (zinc finger E-box binding homeobox 2 S homeolog): implicated via orthology, IEA based on ZEB2 (Hsa)
